GO term: spine apparatus assembly
Species: Macaca mulatta
Database: Gene Ontology annotations
Description: The aggregation, arrangement and bonding together of a set of components to form a spine apparatus.
Identifier: GO:1905355
Synonyms: spine apparatus formation
Parent terms: is a organelle assembly
Aspect: biological process
Evidence codes: IEA electronic annotation

Genes annotated directly (1):
- NDST1 (N-deacetylase and N-sulfotransferase 1): involved in, IEA
